Cereibacter sphaeroides KD131: curated Gene Ontology annotations
Source: UniProt-GOA
Evidence codes: ISS sequence or structural similarity

glycerol metabolic process (biological process, GO:0006071)
- glpK (Glycerol kinase): involved in, ISS

bacterial-type flagellum basal body (cellular component, GO:0009425)
- flgB (Flagellar basal body rod protein FlgB): located in, ISS

glycerol kinase activity (molecular function, GO:0004370)
- glpK: enables, ISS

malyl-CoA lyase activity (molecular function, GO:0050083)
- mcl1 (L-malyl-CoA/beta-methylmalyl-CoA lyase): enables, ISS

metal ion binding (molecular function, GO:0046872)
- mcl1: enables, ISS
